Set: Tooth Loss
Species: Homo sapiens
Database: Enrichr library DisGeNET
Set type: genes associated with a disease
Resource: https://www.disgenet.org

Genes (17):
- AGXT (alanine--glyoxylate aminotransferase)
- APP (amyloid beta precursor protein)
- CTSC (cathepsin C)
- EDA (ectodysplasin A)
- EDAR (ectodysplasin A receptor)
- ESR1 (estrogen receptor 1)
- FGFR1 (fibroblast growth factor receptor 1)
- IFIH1 (interferon induced with helicase C domain 1)
- IL1A (interleukin 1 alpha)
- IL1B (interleukin 1 beta)
- MGP (matrix Gla protein)
- MSX1 (msh homeobox 1)
- OGG1 (8-oxoguanine DNA glycosylase)
- ORM1 (orosomucoid 1)
- PAX9 (paired box 9)
- VDR (vitamin D receptor)
- WNT10A (Wnt family member 10A)
